Organism: Drosophila melanogaster
Source: FlyEnrichr library GO Biological Process GeneRIF
Set type: genes linked to the term through PubMed papers that mention both

Genes (11):
Rab11, knk, kkv, 49079, Sur, ovo, obst-A, 192347, Burs, dyl, obst-E

Gene set: cuticle chitin catabolic process (GO:0006036)
